Organism: Rattus norvegicus
Source: Gene Ontology annotations
Aspect: biological process
Evidence codes: IEA electronic annotation; IEP expression pattern; ISO sequence orthology; ISS sequence or structural similarity

Genes annotated directly (10):
- Ccna2 (cyclin A2): involved in, IEP PMID:9275057
- Cyp1b1 (cytochrome P450, family 1, subfamily b, polypeptide 1): involved in, IEP PMID:21389345
- Edn1 (endothelin 1): involved in, IEA; ISO
- Ednra (endothelin receptor type A): involved in, ISO
- Hsd3b1 (hydroxy-delta-5-steroid dehydrogenase, 3 beta- and steroid delta-isomerase 1): involved in, IEP PMID:1312436
- Lhcgr (luteinizing hormone/choriogonadotropin receptor): involved in, ISS; ISO
- Pgr (progesterone receptor): involved in, IEP PMID:8344215
- Plat (plasminogen activator, tissue type): involved in, IEP PMID:3102470
- Star (steroidogenic acute regulatory protein): involved in, IEP PMID:17241129
- Top1 (DNA topoisomerase I): involved in, IEP PMID:2822514

GO term: cellular response to luteinizing hormone stimulus
Any process that results in a change in state or activity of a cell (in terms of movement, secretion, enzyme production, gene expression, etc.) as a result of a luteinizing hormone stimulus.
Identifier: GO:0071373
Parent terms: is a response to luteinizing hormone; is a cellular response to gonadotropin stimulus; is a cellular response to peptide hormone stimulus
